Organism: Rattus norvegicus
Source: Gene Ontology annotations
Aspect: molecular function
Evidence codes: IBA biological aspect of ancestor; IEA electronic annotation; IPI physical interaction; ISO sequence orthology; ISS sequence or structural similarity

Genes annotated directly (8):
- Kcnk3 (potassium two pore domain channel subfamily K member 3): enables, IEA; ISO
- Cacybp (calcyclin binding protein): enables, IEA
- S100a11: enables, IBA; ISO
- Fgf1 (fibroblast growth factor 1): enables, ISS; ISO
- S100a6: enables, IBA; IEA; ISO
- S100a1: enables, IBA; ISO
- S100b: enables, IBA; IEA; ISO
- Ager (advanced glycosylation end product-specific receptor): enables, IPI with S100b PMID:19910580; IEA; ISO

Genes annotated directly: enables, ISO (6):
- Ahnak (AHNAK nucleoprotein)
- Anxa11 (annexin A11)
- Anxa2 (annexin A2)
- Atp2a2 (ATPase sarcoplasmic/endoplasmic reticulum Ca2+ transporting 2)
- Ezr (ezrin)
- Iqgap1 (IQ motif containing GTPase activating protein 1)

Genes annotated directly: enables, IBA (6):
AC117299.1 ENSRNOG00000070857 LOC100359550 S100a11l1 S100a7l2 S100vp

GO term: S100 protein binding
Binding to a S100 protein. S100 is a small calcium and zinc binding protein produced in astrocytes that is implicated in Alzheimer's disease, Down Syndrome and ALS.
Identifier: GO:0044548
Synonyms: S100 binding
Parent terms: is a protein binding
